# GOMF_SECONDARY_ACTIVE_MONOCARBOXYLATE_TRANSMEMBRANE_TRANSPORTER_ACTIVITY

Organism: Mus musculus
Source: MSigDB 2026.2.Mm, GO molecular function

secondary active monocarboxylate transmembrane transporter activity

Members (17):
- Slc10a4 (solute carrier family 10 (sodium/bile acid cotransporter family), member 4)
- Slc32a1 (solute carrier family 32 (GABA vesicular transporter), member 1)
- Slc10a3 (solute carrier family 10 (sodium/bile acid cotransporter family), member 3)
- Slc10a5 (solute carrier family 10 (sodium/bile acid cotransporter family), member 5)
- Slc16a1 (solute carrier family 16 (monocarboxylic acid transporters), member 1)
- Slc36a2 (solute carrier family 36 (proton/amino acid symporter), member 2)
- Slc6a11 (solute carrier family 6 (neurotransmitter transporter, GABA), member 11)
- Slc10a1 (solute carrier family 10 (sodium/bile acid cotransporter family), member 1)
- Slc10a6 (solute carrier family 10 (sodium/bile acid cotransporter family), member 6)
- Slc6a13 (solute carrier family 6 (neurotransmitter transporter, GABA), member 13)
- Slc10a2 (solute carrier family 10, member 2)
- Slc6a12 (solute carrier family 6 (neurotransmitter transporter, betaine/GABA), member 12)
- Slc36a1 (solute carrier family 36 (proton/amino acid symporter), member 1)
- Slc16a3 (solute carrier family 16 (monocarboxylic acid transporters), member 3)
- Slc6a6 (solute carrier family 6 (neurotransmitter transporter, taurine), member 6)
- Slc6a8 (solute carrier family 6 (neurotransmitter transporter, creatine), member 8)
- Slc6a1 (solute carrier family 6 (neurotransmitter transporter, GABA), member 1)

Exact source: GO:0015355
